GO term: negative regulation of T cell extravasation
Species: Bos taurus
Database: Gene Ontology annotations
Description: Any process that stops, prevents or reduces the frequency, rate or extent of T cell extravasation.
Identifier: GO:2000408
Synonyms: negative regulation of T lymphocyte extravasation; negative regulation of T-cell extravasation; negative regulation of T-lymphocyte extravasation
Parent terms: is a negative regulation of cellular extravasation; is a negative regulation of T cell migration; is a regulation of T cell extravasation
Regulates: negatively regulates T cell extravasation
Aspect: biological process
Evidence codes: IEA electronic annotation

Genes annotated directly (1):
- IL27RA (interleukin 27 receptor subunit alpha): involved in, IEA
